Phenotype: abnormal testis weight
Species: Mus musculus
Database: Mouse Genome Informatics, Mammalian Phenotype annotations of single-gene genotypes
Description: anomaly in the average weight of the male reproductive glands
Identifier: MP:0004850
Synonyms: abnormal testes weight
Parent terms: is a abnormal testis size
Child terms with annotated genes: increased testis weight (22); decreased testis weight (340)
Further genes annotated only to more specific terms: 357

Genes whose perturbation gives this phenotype (3):
- Cadm1 (cell adhesion molecule 1): Cadm1<tm1Momo>/Cadm1<tm1Momo> PMID:16382161
- Cnbd2 (cyclic nucleotide binding domain containing 2): Cnbd2<tm1Dwac>/Cnbd2<tm1Dwac> PMID:24339785
- Esr1 (estrogen receptor 1 (alpha)): Esr1<tm1Ksk>/Esr1<tm1Ksk> PMID:9393999
